Organism: Candida albicans SC5314
Source: Gene Ontology annotations
Aspect: molecular function
Evidence codes: IEA electronic annotation; IMP mutant phenotype

Genes annotated directly (1):
- CAALFM_C502920WA (uncharacterized protein): enables, IMP PMID:19289605; IEA

GO term: trimethyllysine dioxygenase activity
Catalysis of the reaction: 2-oxoglutarate + N(6),N(6),N(6)-trimethyl-L-lysine + O2 = 3-hydroxy-N(6),N(6),N(6)-trimethyl-L-lysine + CO2 + succinate.
Identifier: GO:0050353
Parent terms: is a 2-oxoglutarate-dependent dioxygenase activity
